Organism: Homo sapiens
Source: CellMarker 2.0
Tissue: Skin
Condition: Cutaneous Squamous Cell Carcinoma

Marker genes (2):
- KRT15 (keratin 15): experiment (PMID 34934042)
- KRT7 (keratin 7): experiment (PMID 34934042)

Cell type: Keratinocyte, Skin, Cutaneous Squamous Cell Carcinoma
Cell Ontology: CL:0000312
Papers: Single-cell transcriptomic analysis reveals the critical molecular pattern of UV-induced cutaneous squamous cell carcinoma. Cell death & disease 2021 (PMID 34934042)
